# Ferguson-Smith tumor

Organism: Mus musculus
Source: Alliance of Genome Resources disease annotations
Evidence codes: IEA electronic annotation

Associated genes (1):
- Tgfbr1 (transforming growth factor, beta receptor I): implicated via orthology, IEA based on TGFBR1 (Hsa)

Identifier: DOID:5585
Synonyms: epithelioma, self-healing squamous, 1; ESS1; familial keratoacanthoma; Ferguson-Smith type epithelioma; MSSE; multiple self-healing epithelioma of Ferguson-Smith
Parent terms: is a keratoacanthoma
